Organism: Homo sapiens
Source: miEAA, NPInter mature

microRNAs (133):
- hsa-miR-19b-1-5p
- hsa-miR-380-3p
- hsa-miR-593-3p
- hsa-miR-29b-2-5p
- hsa-miR-3179
- hsa-miR-448
- hsa-miR-548d-3p
- hsa-miR-335-3p
- hsa-miR-30b-3p
- hsa-miR-1243
- hsa-miR-3065-3p
- hsa-miR-557
- hsa-miR-586
- hsa-miR-2053
- hsa-miR-26b-3p
- hsa-miR-548l
- hsa-miR-1305
- hsa-miR-33a-3p
- hsa-miR-369-3p
- hsa-miR-92a-1-5p
- hsa-miR-624-3p
- hsa-miR-484
- hsa-miR-100-3p
- hsa-miR-1244
- hsa-miR-148a-3p
- hsa-miR-607
- hsa-miR-324-3p
- hsa-miR-125b-2-3p
- hsa-miR-1206
- hsa-miR-302f
- hsa-miR-367-3p
- hsa-miR-548c-3p
- hsa-miR-507
- hsa-miR-302d-3p
- hsa-miR-376c-3p
- hsa-miR-2117
- hsa-miR-888-3p
- hsa-miR-4264
- hsa-miR-485-3p
- hsa-miR-26a-2-3p
- hsa-miR-3121-3p
- hsa-miR-1205
- hsa-miR-16-2-3p
- hsa-miR-4277
- hsa-miR-20a-3p
- hsa-miR-155-3p
- hsa-miR-374a-3p
- hsa-miR-19a-3p
- hsa-miR-4328
- hsa-miR-885-3p
- hsa-miR-29a-3p
- hsa-miR-363-3p
- hsa-miR-501-3p
- hsa-miR-153-3p
- hsa-miR-129-2-3p
- hsa-miR-376b-3p
- hsa-miR-495-3p
- hsa-miR-137-3p
- hsa-miR-30e-3p
- hsa-miR-509-3-5p
- hsa-miR-1237-3p
- hsa-miR-33b-3p
- hsa-miR-30c-1-3p
- hsa-miR-4307
- hsa-miR-302b-3p
- hsa-miR-1252-5p
- hsa-miR-767-3p
- hsa-miR-92b-3p
- hsa-miR-409-3p
- hsa-miR-549a-3p
- hsa-miR-3163
- hsa-miR-3145-3p
- hsa-miR-30d-3p
- hsa-miR-29c-3p
- hsa-miR-569
- hsa-miR-7-1-3p
- hsa-miR-590-3p
- hsa-miR-641
- hsa-miR-300
- hsa-miR-3155a
- hsa-miR-1184
- hsa-miR-1297
- hsa-miR-3168
- hsa-miR-135a-3p
- hsa-miR-509-3p
- hsa-miR-3183
- hsa-miR-19b-2-5p
- hsa-miR-502-5p
- hsa-miR-494-3p
- hsa-miR-3130-3p
- hsa-miR-6835-3p
- hsa-miR-1301-3p
- hsa-miR-576-3p
- hsa-miR-340-3p
- hsa-miR-4465
- hsa-miR-619-3p
- hsa-miR-22-3p
- hsa-miR-148b-3p
- hsa-miR-502-3p
- hsa-miR-381-3p
- hsa-miR-570-3p
- hsa-miR-17-3p
- hsa-miR-217-5p
- hsa-miR-633
- hsa-miR-323a-3p
- hsa-miR-6807-3p
- hsa-miR-7-2-3p
- hsa-miR-1283
- hsa-miR-5688
- hsa-miR-600
- hsa-miR-223-3p
- hsa-miR-32-3p
- hsa-miR-450b-3p
- hsa-miR-1257
- hsa-miR-376a-3p
- hsa-miR-183-3p
- hsa-miR-646
- hsa-miR-30a-3p
- hsa-miR-3153
- hsa-miR-25-3p
- hsa-miR-875-3p
- hsa-miR-16-1-3p
- hsa-miR-338-3p
- hsa-miR-4273
- hsa-miR-144-3p
- hsa-miR-4282
- hsa-miR-2116-3p
- hsa-miR-3166
- hsa-miR-2054
- hsa-miR-195-3p
- hsa-miR-1324
- hsa-miR-4263
- hsa-miR-500a-3p

microRNA set: ZSWIM6
